Compound: praliciguat
Species: Homo sapiens
Database: Probes & Drugs

Targets (4):
- GUCY1A1 (guanylate cyclase 1 soluble subunit alpha 1): activator; biochemical pActivity 6.57
- GUCY1A2 (guanylate cyclase 1 soluble subunit alpha 2): activator; drug target
- GUCY1B1 (guanylate cyclase 1 soluble subunit beta 1): activator; biochemical pActivity 6.57
- GUCY1B2 (guanylate cyclase 1 soluble subunit beta 2 (pseudogene)): activator; drug target
